Organism: Homo sapiens
Source: Human Protein Atlas (part 1 of 2)

Genes (772):
- SLC22A17: (cell type enhanced, 160.3 nCPM)
- ELAVL4: (cell type enhanced, 211.0 nCPM)
- CADM3: (group enriched, 46.6 nCPM)
- CNTNAP2 (contactin associated protein 2): (cell type enhanced, 1002.5 nCPM)
- ZDHHC11B: (cell type enhanced, 224.2 nCPM)
- CCDC195: (cell type enhanced, 3.0 nCPM)
- JAG2: (cell type enhanced, 67.5 nCPM)
- TRPC3: (group enriched, 197.4 nCPM)
- LRRC4C: (group enriched, 2000.4 nCPM)
- DPYSL5: (group enriched, 95.1 nCPM)
- CACNA1H: (cell type enhanced, 76.5 nCPM)
- CEND1: (cell type enhanced, 23.2 nCPM)
- KCNT1: (cell type enhanced, 25.6 nCPM)
- PPFIA3: (cell type enhanced, 64.1 nCPM)
- KCNH3: (cell type enhanced, 37.7 nCPM)
- KCNJ3 (potassium inwardly rectifying channel subfamily J member 3): (cell type enhanced, 996.3 nCPM)
- RPS6KA2: (cell type enhanced, 1054.7 nCPM)
- ST6GALNAC5: (cell type enhanced, 845.5 nCPM)
- IGDCC4: (cell type enhanced, 52.0 nCPM)
- RIMBP2: (cell type enhanced, 1601.4 nCPM)
- CCK: (group enriched, 90.0 nCPM)
- DCX: (cell type enhanced, 21.6 nCPM)
- AFF3: (cell type enhanced, 2194.3 nCPM)
- SYT13: (cell type enhanced, 70.2 nCPM)
- NYAP2: (group enriched, 207.8 nCPM)
- NOL4 (nucleolar protein 4): (cell type enhanced, 1001.4 nCPM)
- ANKRD34C: (cell type enhanced, 8.7 nCPM)
- KY: (cell type enhanced, 83.9 nCPM)
- TMSB15B: (cell type enhanced, 8.7 nCPM)
- CHST8: (cell type enhanced, 473.0 nCPM)
- KCNC2: (group enriched, 522.3 nCPM)
- CERCAM: (cell type enhanced, 246.6 nCPM)
- ZFHX4: (cell type enhanced, 385.1 nCPM)
- ARFGEF3: (cell type enhanced, 610.5 nCPM)
- CRMP1: (cell type enhanced, 124.2 nCPM)
- CTNND2: (cell type enhanced, 1227.7 nCPM)
- TMEM196: (cell type enhanced, 175.0 nCPM)
- HRK: (cell type enhanced, 99.9 nCPM)
- SLC6A15: (group enriched, 163.9 nCPM)
- PGAP1: (cell type enhanced, 429.9 nCPM)
- HS6ST3 (heparan sulfate 6-O-sulfotransferase 3): (cell type enhanced, 890.4 nCPM)
- NRSN1: (group enriched, 270.4 nCPM)
- DYNC1I1: (cell type enhanced, 861.3 nCPM)
- NMNAT2: (cell type enhanced, 266.6 nCPM)
- CEACAM16: (cell type enhanced, 3.6 nCPM)
- PLEKHG4B: (cell type enhanced, 108.2 nCPM)
- CLCNKA: (cell type enhanced, 86.4 nCPM)
- TNRC6A: (cell type enhanced, 2198.3 nCPM)
- SYT11: (cell type enhanced, 103.2 nCPM)
- NEXMIF: (cell type enhanced, 291.6 nCPM)
- ARHGAP44: (cell type enhanced, 553.1 nCPM)
- HDAC9: (cell type enhanced, 1737.3 nCPM)
- RUNX1T1: (cell type enhanced, 448.9 nCPM)
- ZNF571: (cell type enhanced, 147.2 nCPM)
- SLC6A17: (cell type enhanced, 209.4 nCPM)
- CACNA1B: (cell type enhanced, 459.6 nCPM)
- EPHA3: (cell type enhanced, 300.2 nCPM)
- COL9A2: (cell type enhanced, 178.6 nCPM)
- CBARP: (group enriched, 83.4 nCPM)
- CTXN3: (cell type enhanced, 13.6 nCPM)
- DACH2: (group enriched, 636.5 nCPM)
- PAK3: (cell type enhanced, 1044.3 nCPM)
- TOX2: (cell type enhanced, 266.3 nCPM)
- PINX1: (group enriched, 10.8 nCPM)
- GPR6: (group enriched, 4.2 nCPM)
- TBCEL-TECTA: (cell type enhanced, 4.6 nCPM)
- ZMAT1: (cell type enhanced, 263.7 nCPM)
- TDRD15 (tudor domain containing 15): (group enriched, 10.8 nCPM)
- LHFPL4: (group enriched, 111.4 nCPM)
- TVP23C-CDRT4: (cell type enhanced, 103.5 nCPM)
- PTPRN: (cell type enhanced, 163.1 nCPM)
- BRSK1 (BR serine/threonine kinase 1): (cell type enhanced, 28.8 nCPM)
- SNAP25: (cell type enhanced, 743.4 nCPM)
- CALY: (cell type enhanced, 416.4 nCPM)
- ALPK3: (cell type enhanced, 229.3 nCPM)
- ICA1L: (cell type enhanced, 310.8 nCPM)
- ARHGAP39: (cell type enhanced, 69.1 nCPM)
- STX1B: (cell type enhanced, 19.2 nCPM)
- SEZ6L: (cell type enhanced, 212.8 nCPM)
- RPGR: (cell type enhanced, 360.5 nCPM)
- ASB4: (cell type enhanced, 122.1 nCPM)
- CACNA1D: (cell type enhanced, 1007.0 nCPM)
- MTUS2: (cell type enhanced, 830.5 nCPM)
- SV2B: (group enriched, 402.0 nCPM)
- DLK1: (group enriched, 817.9 nCPM)
- KCNA4: (cell type enhanced, 28.1 nCPM)
- AMPH: (cell type enhanced, 300.6 nCPM)
- TMEM200A: (cell type enhanced, 58.4 nCPM)
- MAP6: (cell type enhanced, 284.6 nCPM)
- TTBK1: (cell type enhanced, 37.1 nCPM)
- PSD: (cell type enhanced, 101.5 nCPM)
- OPCML: (group enriched, 2234.9 nCPM)
- ENSG00000279983: (cell type enhanced, 21.9 nCPM)
- SLC35G2 (solute carrier family 35 member G2): (cell type enhanced, 98.1 nCPM)
- WDR35: (cell type enhanced, 156.7 nCPM)
- ATP8A2: (group enriched, 1438.7 nCPM)
- GABRA4: (group enriched, 57.4 nCPM)
- NXPH1: (cell type enhanced, 371.7 nCPM)
- NRG2: (cell type enhanced, 186.7 nCPM)
- PACRG: (cell type enhanced, 1090.8 nCPM)
- SYT4: (group enriched, 117.1 nCPM)
- GREB1: (group enriched, 247.4 nCPM)
- RNF128: (cell type enhanced, 112.7 nCPM)
- IRS4: (cell type enriched, 408.9 nCPM)
- LRRC4B: (cell type enhanced, 50.5 nCPM)
- TMEM117: (cell type enhanced, 1118.8 nCPM)
- ENSG00000285947: (group enriched, 4.9 nCPM)
- PCNX2: (cell type enhanced, 432.9 nCPM)
- GABRB1: (cell type enhanced, 476.8 nCPM)
- SCN3B (sodium voltage-gated channel beta subunit 3): (cell type enhanced, 178.4 nCPM)
- SMC6 (structural maintenance of chromosomes 6): (cell type enhanced, 563.4 nCPM)
- NEUROD4: (group enriched, 88.4 nCPM)
- EPHA7: (cell type enhanced, 226.4 nCPM)
- TMC2: (cell type enriched, 320.2 nCPM)
- APLN: (cell type enhanced, 10.1 nCPM)
- SUSD4: (cell type enhanced, 282.4 nCPM)
- SYT5: (cell type enhanced, 49.4 nCPM)
- ZFP37: (cell type enhanced, 39.4 nCPM)
- TIAM1: (cell type enhanced, 847.3 nCPM)
- AIM2: (cell type enhanced, 344.8 nCPM)
- PKIA: (cell type enhanced, 202.5 nCPM)
- MYEF2: (cell type enhanced, 374.8 nCPM)
- DMRTC1: (cell type enhanced, 2.2 nCPM)
- XKR7: (group enriched, 18.8 nCPM)
- SLC9A7: (cell type enhanced, 259.7 nCPM)
- RADX: (cell type enhanced, 100.2 nCPM)
- SLC44A3: (cell type enhanced, 282.3 nCPM)
- BDNF: (cell type enhanced, 74.4 nCPM)
- BAIAP3: (cell type enhanced, 212.3 nCPM)
- MAFIP: (cell type enhanced, 5.6 nCPM)
- MICU3: (cell type enhanced, 316.3 nCPM)
- CATSPERT: (cell type enhanced, 155.5 nCPM)
- GRIA4: (group enriched, 901.0 nCPM)
- SYBU: (cell type enhanced, 414.9 nCPM)
- CNGA3: (cell type enhanced, 57.5 nCPM)
- ZFP92 (ZFP92 zinc finger protein): (cell type enhanced, 12.1 nCPM)
- PDZRN4: (cell type enhanced, 586.8 nCPM)
- SRRM3: (group enriched, 213.2 nCPM)
- GHSR: (cell type enriched, 19.3 nCPM)
- DCLK3: (group enriched, 47.9 nCPM)
- PGBD5: (cell type enhanced, 102.2 nCPM)
- GABRB3: (group enriched, 800.3 nCPM)
- GREM2: (cell type enhanced, 213.4 nCPM)
- RIPPLY2: (cell type enhanced, 9.0 nCPM)
- SIK2: (cell type enhanced, 1639.8 nCPM)
- SSTR3: (group enriched, 8.7 nCPM)
- DZIP3: (cell type enhanced, 398.6 nCPM)
- CLVS1: (cell type enhanced, 149.3 nCPM)
- MTCL1: (cell type enhanced, 275.4 nCPM)
- PRR36 (proline rich 36): (cell type enhanced, 22.2 nCPM)
- ST8SIA3: (cell type enhanced, 99.7 nCPM)
- MCF2L: (cell type enhanced, 278.2 nCPM)
- ASIC4: (group enriched, 98.4 nCPM)
- VSTM1: (group enriched, 17.1 nCPM)
- KHDRBS2: (cell type enhanced, 476.8 nCPM)
- NXF2: (cell type enhanced, 1.4 nCPM)
- TCEAL6: (cell type enhanced, 30.5 nCPM)
- PANX2: (cell type enhanced, 37.0 nCPM)
- CACNA2D2: (cell type enhanced, 95.8 nCPM)
- SYT14: (cell type enhanced, 425.7 nCPM)
- TBC1D32: (cell type enhanced, 389.9 nCPM)
- ITPR1: (cell type enhanced, 1021.3 nCPM)
- ASAP2: (cell type enhanced, 534.7 nCPM)
- ASCL1: (cell type enhanced, 260.2 nCPM)
- FLRT1: (cell type enhanced, 37.7 nCPM)
- PEX5L: (group enriched, 2463.9 nCPM)
- KCNAB1: (cell type enhanced, 47.7 nCPM)
- DMRTC1B: (cell type enhanced, 4.3 nCPM)
- CLDN9: (cell type enhanced, 39.4 nCPM)
- COL22A1: (cell type enhanced, 411.7 nCPM)
- REEP1: (cell type enhanced, 178.0 nCPM)
- SAMD11: (cell type enhanced, 62.9 nCPM)
- ADCY5: (cell type enhanced, 222.5 nCPM)
- PTCHD1: (cell type enhanced, 78.2 nCPM)
- SGSM1: (cell type enhanced, 396.3 nCPM)
- RNF182: (cell type enhanced, 50.9 nCPM)
- KIAA1549L: (cell type enhanced, 152.3 nCPM)
- CELF4: (group enriched, 367.0 nCPM)
- ZMAT4: (cell type enhanced, 165.4 nCPM)
- ENPP1: (cell type enhanced, 426.1 nCPM)
- ATRNL1: (cell type enhanced, 790.4 nCPM)
- INA: (cell type enhanced, 60.8 nCPM)
- RBFOX3: (group enriched, 515.9 nCPM)
- PHYHIP: (cell type enhanced, 44.2 nCPM)
- DACT1: (cell type enhanced, 5.8 nCPM)
- UNC5D: (cell type enhanced, 891.0 nCPM)
- GPR158: (group enriched, 853.1 nCPM)
- SVOP: (cell type enhanced, 112.2 nCPM)
- CNTN5: (cell type enhanced, 1464.5 nCPM)
- PYGO1: (cell type enhanced, 121.6 nCPM)
- EML6: (cell type enhanced, 192.0 nCPM)
- FN3K: (cell type enhanced, 102.9 nCPM)
- ITGBL1: (cell type enhanced, 280.0 nCPM)
- SYT7: (cell type enhanced, 167.9 nCPM)
- AP3B2: (cell type enhanced, 156.0 nCPM)
- KIAA0319: (cell type enhanced, 183.9 nCPM)
- FOXO1: (cell type enhanced, 976.2 nCPM)
- PLAGL1: (cell type enhanced, 1408.1 nCPM)
- GRIK5: (cell type enhanced, 52.3 nCPM)
- ZNF483: (cell type enhanced, 313.3 nCPM)
- MAPK10: (cell type enhanced, 1412.0 nCPM)
- TMEM63C: (cell type enhanced, 38.3 nCPM)
- PEG3: (cell type enhanced, 16.3 nCPM)
- GPR61: (cell type enhanced, 20.1 nCPM)
- TMEM255A: (cell type enhanced, 35.3 nCPM)
- SH3GL2: (cell type enhanced, 316.8 nCPM)
- ARHGEF4: (cell type enhanced, 212.5 nCPM)
- SLC6A5: (group enriched, 39.6 nCPM)
- RNF150: (cell type enhanced, 1281.5 nCPM)
- TAGLN3: (cell type enhanced, 75.0 nCPM)
- DRP2: (group enriched, 20.4 nCPM)
- FRMD3: (cell type enhanced, 823.1 nCPM)
- SLCO5A1 (solute carrier organic anion transporter family member 5A1): (cell type enhanced, 295.1 nCPM)
- ZNF157: (cell type enhanced, 10.4 nCPM)
- TTC3: (cell type enhanced, 1773.0 nCPM)
- MMP13: (cell type enhanced, 2.3 nCPM)
- NOL4L: (cell type enhanced, 217.2 nCPM)
- SV2C: (group enriched, 419.7 nCPM)
- GLRB: (cell type enhanced, 68.4 nCPM)
- ELAPOR1: (cell type enhanced, 466.9 nCPM)
- FPGT-TNNI3K (FPGT-TNNI3K readthrough): (cell type enhanced, 1.4 nCPM)
- KIF1A: (cell type enhanced, 212.1 nCPM)
- CACNG2 (calcium voltage-gated channel auxiliary subunit gamma 2): (group enriched, 174.3 nCPM)
- FAM86B2: (cell type enhanced, 1.5 nCPM)
- UGT3A2: (cell type enhanced, 7.3 nCPM)
- PPP1R1C: (group enriched, 171.2 nCPM)
- SYN3: (cell type enhanced, 769.4 nCPM)
- RALYL: (cell type enhanced, 1565.3 nCPM)
- NRG3: (cell type enhanced, 3415.1 nCPM)
- POU1F1 (POU class 1 homeobox 1): (cell type enriched, 376.7 nCPM)
- CLVS2: (cell type enhanced, 222.4 nCPM)
- BSN: (cell type enhanced, 68.0 nCPM)
- ABHD6 (abhydrolase domain containing 6, acylglycerol lipase): (cell type enhanced, 152.0 nCPM)
- RBFOX1: (cell type enhanced, 1931.7 nCPM)
- PPP1R27: (group enriched, 3.6 nCPM)
- PLD5: (group enriched, 697.7 nCPM)
- FOXL2: (group enriched, 75.2 nCPM)
- CCDC68: (cell type enhanced, 166.9 nCPM)
- UNC80: (group enriched, 816.7 nCPM)
- FRRS1L: (cell type enhanced, 128.6 nCPM)
- NWD2: (group enriched, 85.9 nCPM)
- GABRG3: (cell type enhanced, 728.8 nCPM)
- VASH2: (group enriched, 159.7 nCPM)
- COG6: (cell type enhanced, 254.1 nCPM)
- CDH7 (cadherin 7): (group enriched, 210.8 nCPM)
- SPAG16 (sperm associated antigen 16): (cell type enhanced, 2509.2 nCPM)
- GAGE10: (cell type enhanced, 16.2 nCPM)
- MMD2: (group enriched, 155.6 nCPM)
- LRRC49: (cell type enhanced, 298.1 nCPM)
- BMPER: (cell type enhanced, 532.0 nCPM)
- LMX1A: (group enriched, 711.3 nCPM)
- KCNB2: (cell type enhanced, 1310.8 nCPM)
- FMN2: (cell type enhanced, 824.0 nCPM)
- AVPR1B: (cell type enriched, 56.8 nCPM)
- PVALEF: (cell type enhanced, 17.6 nCPM)
- SPATA6L: (cell type enhanced, 289.8 nCPM)
- PNMA8C: (cell type enhanced, 9.7 nCPM)
- SKOR1: (cell type enhanced, 2.7 nCPM)
- KRTAP20-2: (cell type enhanced, 1.3 nCPM)
- ABAT: (cell type enhanced, 227.2 nCPM)
- AMER3: (cell type enhanced, 6.4 nCPM)
- PCDH15: (cell type enhanced, 1040.0 nCPM)
- ERC2: (group enriched, 1295.3 nCPM)
- PIEZO2: (cell type enhanced, 161.3 nCPM)
- CERK: (cell type enhanced, 168.7 nCPM)
- VWA5B1: (group enriched, 295.3 nCPM)
- STPG2: (cell type enhanced, 270.7 nCPM)
- RNF212: (cell type enhanced, 68.1 nCPM)
- CAMK2B: (cell type enhanced, 278.3 nCPM)
- PTPN20: (cell type enhanced, 54.6 nCPM)
- AFF2: (cell type enhanced, 364.3 nCPM)
- SORCS3: (group enriched, 195.5 nCPM)
- ESR1: (cell type enhanced, 1651.4 nCPM)
- MANEAL: (cell type enhanced, 20.9 nCPM)
- SAMD3: (cell type enhanced, 190.4 nCPM)
- PURG: (group enriched, 79.3 nCPM)
- KIF3A: (cell type enhanced, 202.7 nCPM)
- M1AP: (cell type enhanced, 33.6 nCPM)
- NIM1K: (cell type enhanced, 68.3 nCPM)
- SHISAL1: (cell type enhanced, 21.4 nCPM)
- STXBP5L: (cell type enhanced, 740.0 nCPM)
- FBXW8: (cell type enhanced, 232.2 nCPM)
- HGSNAT: (cell type enhanced, 362.5 nCPM)
- MORC1: (cell type enhanced, 85.4 nCPM)
- ESPNL: (cell type enriched, 20.6 nCPM)
- ASXL3: (cell type enhanced, 206.8 nCPM)
- TRO: (cell type enhanced, 21.3 nCPM)
- MARCHF1: (cell type enhanced, 1336.2 nCPM)
- ZHX2: (cell type enhanced, 847.3 nCPM)
- PDZD4: (cell type enhanced, 20.5 nCPM)
- FAM135B: (cell type enhanced, 270.1 nCPM)
- NTN5: (cell type enhanced, 11.6 nCPM)
- CARMIL2: (cell type enhanced, 11.5 nCPM)
- CACNA2D1: (cell type enhanced, 2214.6 nCPM)
- RHBDL1: (cell type enhanced, 36.6 nCPM)
- STK33: (cell type enhanced, 1775.2 nCPM)
- HMGCLL1: (cell type enhanced, 182.2 nCPM)
- CCDC158: (group enriched, 74.3 nCPM)
- MMP23B: (cell type enhanced, 7.6 nCPM)
- PLCXD3: (cell type enhanced, 447.5 nCPM)
- TP53BP1: (cell type enhanced, 329.4 nCPM)
- ADGRV1: (cell type enhanced, 782.8 nCPM)
- WNK3: (cell type enhanced, 317.1 nCPM)
- FAM163A: (cell type enriched, 923.4 nCPM)
- PCBP3: (cell type enhanced, 568.8 nCPM)
- NEGR1: (cell type enhanced, 2372.6 nCPM)
- ELAVL2: (cell type enhanced, 104.4 nCPM)
- JPH3: (cell type enhanced, 30.5 nCPM)
- SAMD12: (cell type enhanced, 1054.3 nCPM)
- NEFM (neurofilament medium chain): (cell type enhanced, 151.8 nCPM)
- TLE4: (cell type enhanced, 1586.6 nCPM)
- ADARB2: (cell type enhanced, 986.3 nCPM)
- SHTN1: (cell type enhanced, 591.2 nCPM)
- PLSCR5: (cell type enhanced, 2.7 nCPM)
- ZNF248: (cell type enhanced, 278.5 nCPM)
- LIN28B: (cell type enhanced, 69.0 nCPM)
- ZNF511-PRAP1: (cell type enhanced, 26.0 nCPM)
- GNAL: (cell type enhanced, 769.5 nCPM)
- GALNT14: (cell type enhanced, 310.3 nCPM)
- ADGRB3: (group enriched, 1506.9 nCPM)
- LHB (luteinizing hormone subunit beta): (cell type enriched, 2250.0 nCPM)
- WDR17: (cell type enhanced, 247.4 nCPM)
- CFAP95: (cell type enhanced, 106.4 nCPM)
- ZIM2: (cell type enhanced, 30.8 nCPM)
- CDH8: (cell type enhanced, 83.8 nCPM)
- TRIB3: (cell type enhanced, 45.7 nCPM)
- EML5: (cell type enhanced, 367.8 nCPM)
- STUM (stum, mechanosensory transduction mediator homolog): (cell type enhanced, 103.8 nCPM)
- DENND2A: (cell type enhanced, 702.0 nCPM)
- DOK7: (cell type enhanced, 53.9 nCPM)
- SLC44A5 (solute carrier family 44 member 5): (cell type enhanced, 918.5 nCPM)
- NYAP1: (cell type enhanced, 29.7 nCPM)
- FOXL2NB: (cell type enhanced, 46.4 nCPM)
- ZNF804B: (cell type enhanced, 349.3 nCPM)
- NACAD: (cell type enhanced, 15.1 nCPM)
- DIRAS3: (cell type enhanced, 63.8 nCPM)
- DUSP26: (cell type enhanced, 43.8 nCPM)
- ZNF540: (cell type enhanced, 136.8 nCPM)
- C14orf132: (cell type enhanced, 108.9 nCPM)
- CCDC92B: (cell type enhanced, 17.1 nCPM)
- JAKMIP3: (cell type enhanced, 67.3 nCPM)
- HIVEP3: (cell type enhanced, 595.3 nCPM)
- KCNH5: (cell type enhanced, 416.1 nCPM)
- EPHA6: (group enriched, 309.6 nCPM)
- TTC8: (cell type enhanced, 298.1 nCPM)
- KLHL29: (cell type enhanced, 930.6 nCPM)
- PRL: (cell type enriched, 22782.4 nCPM)
- SLIT1: (cell type enhanced, 500.5 nCPM)
- PPP2R2C: (cell type enhanced, 154.7 nCPM)
- CHN1 (chimerin 1): (cell type enhanced, 433.5 nCPM)
- GNG4: (cell type enhanced, 175.0 nCPM)
- SALL2: (cell type enhanced, 23.3 nCPM)
- ANKK1: (cell type enhanced, 10.9 nCPM)
- NEFL: (cell type enhanced, 98.6 nCPM)
- COL4A3: (cell type enhanced, 842.2 nCPM)
- PCDHA1: (group enriched, 3.4 nCPM)
- XKR4: (group enriched, 776.3 nCPM)
- KCNH8 (potassium voltage-gated channel subfamily H member 8): (cell type enhanced, 1041.5 nCPM)
- MCOLN3: (cell type enhanced, 259.4 nCPM)
- GPR139: (cell type enriched, 66.6 nCPM)
- GCK (glucokinase): (cell type enhanced, 75.2 nCPM)
- RGS7BP: (cell type enhanced, 135.5 nCPM)
- NBPF4: (cell type enhanced, 3.1 nCPM)
- THBS2: (cell type enhanced, 443.8 nCPM)
- CELF3: (group enriched, 86.0 nCPM)
- RTN1: (cell type enhanced, 578.3 nCPM)
- DLGAP3: (cell type enhanced, 19.1 nCPM)
- ZNF10: (group enriched, 43.9 nCPM)
- KCNK9: (cell type enhanced, 30.8 nCPM)
- SNTG2 (syntrophin gamma 2): (group enriched, 614.1 nCPM)
- PEG10: (cell type enhanced, 1028.1 nCPM)
- MINDY4: (cell type enhanced, 6.8 nCPM)
- CNNM1: (cell type enhanced, 64.7 nCPM)
- PLAG1: (cell type enhanced, 129.4 nCPM)
- KCNK12: (cell type enhanced, 49.9 nCPM)
- FANCL: (cell type enhanced, 236.5 nCPM)
- SCG3: (cell type enhanced, 143.0 nCPM)
- GH1: (cell type enriched, 379.8 nCPM)
- PPFIA2 (PPFI scaffold protein A2): (group enriched, 1523.5 nCPM)
- DGKB: (cell type enhanced, 1419.2 nCPM)
- RTL1: (cell type enhanced, 21.9 nCPM)
- STRC: (cell type enhanced, 4.8 nCPM)
- TMEM271: (group enriched, 7.1 nCPM)
- RPGRIP1L: (cell type enhanced, 102.7 nCPM)
- PAK5: (group enriched, 265.5 nCPM)
- RIMS1: (cell type enhanced, 1475.6 nCPM)
- SGCE (sarcoglycan epsilon): (cell type enhanced, 362.5 nCPM)
- SYT10: (cell type enhanced, 164.9 nCPM)
- STXBP1: (cell type enhanced, 464.6 nCPM)
- ELMOD1: (cell type enhanced, 334.3 nCPM)
- FAM227A: (cell type enhanced, 81.3 nCPM)
- CDH12: (group enriched, 2384.7 nCPM)
- PCDHB1: (cell type enhanced, 17.3 nCPM)
- CDK5R2: (group enriched, 24.8 nCPM)

Gene class: Elevated expression in Pituitary endocrine cells (cell type group)
